Organism: Rattus norvegicus
Source: Gene Ontology annotations
Aspect: biological process
Evidence codes: IEA electronic annotation; IEP expression pattern; ISO sequence orthology

Genes annotated directly (2):
- Sqstm1 (sequestosome 1): involved in, IEA; ISO
- Dio3 (iodothyronine deiodinase 3): involved in, IEP PMID:17510246

GO term: brown fat cell proliferation
The multiplication or reproduction of brown fat cells by cell division, resulting in the expansion of their population. A brown fat cell is a fat cell found the thermogenic form of adipose tissue found in newborns of many species.
Identifier: GO:0070342
Synonyms: brown adipocyte proliferation; brown adipose cell proliferation
Parent terms: is a fat cell proliferation
